Cornelia de Lange Syndrome 1
Homo sapiens, DisGeNET, all sources

UMLS: C4551851
Class: Disease or Syndrome

Score 0.3 or more (5):
- NIPBL (NIPBL cohesin loading factor)
- RAD21 (RAD21 cohesin complex component)
- SMC1A (structural maintenance of chromosomes 1A)
- SMC3 (structural maintenance of chromosomes 3)
- BRD4 (bromodomain containing 4)

Score 0.1 to 0.3 (3):
- KMT2A (lysine methyltransferase 2A)
- TAF6 (TATA-box binding protein associated factor 6)
- HDAC8 (histone deacetylase 8)
